Organism: Homo sapiens
Source: MSigDB 2026.2.Hs, Human Phenotype Ontology

Members (216):
AARS1, ABCA1, ABCA12, ACD, ADA, ADAR, ALDH3A2, ALG11, ALK, ALOX12B, ALOXE3, ARNT2, ASPRV1, ATP7A, BANF1, BAP1, BCKDK, BORCS8, BRAF, BUD13, CAMK2B, CARS1, CASR, CAST, CAV1,
CD28, CDK4, CDKN2A, CDKN2B, CHD7, CILK1, CLDN1, CLDN10, COG6, CPLX1, CST6, CSTB, CTBP1, CTLA4, CTSC, CYP4F22, DBR1, DCLRE1C, DDB2, DDOST, DOLK, DPP9, DRG1, EDA, EDAR,
EDARADD, ELOVL1, ELOVL4, EMILIN1, ERCC2, ERCC3, ERCC4, ERCC5, ERCC6, ERCC8, EXOC2, FBXO22, FDFT1, FEM1B, FGFR1, FLG, FLG2, FOSL2, FUCA1, GABBR1, GINS1, GJA1, GJB3, GJB4, GNA11,
GNB2, GPNMB, GSN, GTF2E2, GTF2H4, GTF2H5, GTF3C3, HESX1, IDH1, IFIH1, IFT43, IKBKG, IL2RG, IL7R, INSR, ITPR3, KANSL1, KCTD1, KDSR, KIF11, KIF15, KRAS, KRT1, KRT14, KYNU,
LEF1, LETM1, LIPN, LSM11, MAP2K1, MAP2K2, MAPK1, MBTPS2, MC1R, MGMT, MITF, MPDU1, MPLKIP, MYSM1, NAGA, NELFA, NFKBIA, NIPAL4, NKX2-5, NLRP1, NOD2, NOTCH2, NRAS, NSD2, NTRK1,
NUDCD3, ODC1, OFD1, OSMR, OTX2, PAH, PAX8, PCNT, PEPD, PEX11B, PEX7, PGM2L1, PHYH, PIGG, PIGH, PIGL, POLD3, POLH, POLR3A, PORCN, POT1, PPP2R3C, PRKD1, PROKR2, PSMB10,
PTPN11, RAF1, RAG1, RAG2, RALGAPA1, RAP1B, RECQL, RIPK4, RMRP, RNASEH2A, RNASEH2B, RNASEH2C, RNF113A, RNF168, RNU2-2, RNU4ATAC, RNU6ATAC, RNU7-1, RYR1, SAMHD1, SASH1, SATB1, SDR9C7, SKIC2, SKIC3,
SLC39A4, SLC5A5, SLF2, SMARCAD1, SMG8, SOX2, SOX3, SOX5, SPEN, SPINK5, SPRED2, SRD5A3, STS, SULT2B1, TARS1, TERF2IP, TERT, TG, TGM1, THRA, TINF2, TM2D3, TNFRSF1B, TP63, TREX1,
TRHR, TRIP4, TRPM1, TSHB, TSHZ3, TTC5, TWIST2, UBE2A, UVSSA, WNT10A, WNT10B, XPA, XPC, YWHAZ, ZEB2, ZNF341

Set: HP_DRY_SKIN
Dry skin. Skin characterized by the lack of natural or normal moisture. [https://orcid.org/0000-0002-0736-9199]
Exact source: HP:0000958
